# Testicular Germ Cell Tumor

Organism: Homo sapiens
Source: Enrichr library GeDiPNet 2023
Set type: genes associated with a disease
Resource: http://gedipnet.bicnirrh.res.in/

Genes (55):
CENPE, BCL10, FGFR3, RFWD3, PIK3CD-AS1, PKNOX2, CLUL1, DAZL, HPGDS, PRANCR, ZWILCH, PRDM14, CDKL2, BAK1, PIK3CD, TFDP2, ZFPM1, STK10, LHPP, ZNF638, PITX1, GGNBP1, STK11, ZFP64, TKTL1,
PPM1E, ALOX12B, ZNF257, ALOX5, MAD1L1, BMERB1, HNF1B, GAB2, UCK2, DMRT1, TYMSOS, ZFP42, SLC25A44, KITLG, SEPTIN4-AS1, TIPIN, GPR160, ATF7IP, RESF1, BCAR4, LINC01859, PDE8A, TEX14, KIT, LINC00662,
MCM3AP, MMP2, AIFM3, GATA4, TFCP2L1
